HOXB6 (homeobox B6)
Homo sapiens, TransmiR v3, ChIP-seq

Level 1: binding at a predicted promoter (4):
- hsa-mir-10396b
- hsa-mir-12136
- hsa-mir-6724-4
- hsa-mir-6724-3

Level 2: binding at a promoter supported by high-throughput data (1):
- hsa-mir-612
